# EZH2 (enhancer of zeste 2 polycomb repressive complex 2 subunit) (part 9 of 9)

Organism: Homo sapiens
Source: GTRD 20.06
Method: at least one ChIP-seq meta-cluster of the factor in the promoter, -1000 to +100 bp from the transcription start site

Bound genes, continued:
AL136307.1, NNMT, SEC16A, SEPTIN7P2, LSG1, NHERF2, TSPYL2, TRBV21OR9-2, IGHVII-53-1, SPRN, CAPSL, AC007787.1, SLC5A10, ENSG00000215154, DKK3, AC114763.2, COL18A1-AS2, ENSG00000229976, ZNF585A, RNU6-733P, ZSCAN5C, UBE2W, COQ9, AC023906.3, CASC11,
SLC52A1, RPSA, CR559946.1, NT5DC3, SART3, CAPZA2, DNM1L, B2M, AC107294.1, AC093642.1, SPATA6, MAEL, FOXL1, ENSG00000242308, TMEM209, ZNF570, MROH2B, STX3, ARAP3, AC026108.1, PBLD, NDUFS6P1, CYP4F32P, IGLJ7, ENSG00000236012,
MPZ, ZNF606, ENSG00000276398, AL360270.3, ENSG00000243766, HPSE2, RGS4, MLC1, TRPV6, C12orf56, AL356108.1, ENSG00000223403, NEAT1, AP003306.2, TPRXL, ENSG00000254557, ZNF609, RNU6-1051P, PYCR2, DYDC2, LINC00575, STXBP5, POGK, RN7SL202P, PTPRG-AS1,
LOC124902596, AL512366.1, PSMD2, NPFFR1, ZNF408, MIR375, MKS1, ENSG00000223631, PSMA2P3, EMILIN3, BTNL3, DSP, ENSG00000236770, DYRK2, PSMC3IP, ENSG00000270666, LOC401957, ENSG00000254186, PDE6D, SNHG15, ENSG00000267497, TMEM121B, BCAM, SAG, TBX18,
SCTR-AS1, SLC43A1, RPL7P9, LINC02150, JAK2, MTND3P8, PTENP1, MAN1C1, RNA5SP174, FAM120AOS, ENSG00000253755, ENSG00000260910, AC039056.1, SULT1A1, AC000032.1, ACP3, BBS1, LDAF1, CD200, CENPA, LOC105372244, HSBP1, ZDHHC18, CEBPZ, C6orf132,
FAM20C, IFT54, AC016257.1, HAVCR1P2, FAM167A, SEC24A, GJD2, LRIT3, CLVS2, IGFL1, ENSG00000236827, ENSG00000254957, Z96074.1, CALCR, ENSG00000184303, ZNF385D, RNU4-41P, SCNN1A, SNX21, UTP15, PERP, FCMR, RFKP6, HSPG2, LOC124900439,
RPSAP16, AC005736.2, LOC124900556, CARMIL2, P2RX5-TAX1BP3, ENSG00000229921, ENSG00000249127, AC093857.1, ENSG00000269037, AC074031.1, SNORA28, GDF1, ACSS1, ZDHHC7, USP15, VCAM1, ENSG00000249774, ENSG00000226747, LOC391711, PCGF3-AS1, RNU5F-1, SLC4A8, STON1, ANAPC13, BLVRA,
PXK, CLTC, SLC37A1, MRM1, SPIN1, CLUH, ESM1, LYPD6B, ENSG00000236107, PMPCB, UFSP1, MYH11, ENSG00000266989, OR2W2P, AC079834.2, NANOS1, LOC646012, ENPP5, NDUFB1, AKNA, ENSG00000275559, MLNR, KCNIP1, ENSG00000174325, ATOSB,
CDC7, AL136221.1, CHN1, AC126177.3, PACRGL, FZD4-DT, LEMD1, EPHA10, CCDC9, CYB5R3, HLA-DPB2, ORC5, AC025465.3, DISC1, AC112503.2, KCNA5, EXOSC8P1, SLC14A1, AZIN2, RNU4-71P, SYT5, TMBIM6, MAT2B, DUSP7, CCNA1,
AMMECR1, SCLY, SIGLEC17P, TSPYL5, TP53I11, EMP1, AFAP1L2, EPHA1, ENSG00000250771, RDM1P5, RMDN1, SLITRK5, AC040934.1, LOC100420226, TSHZ1, AC117394.2, PRSS3P3, TMEM179B, RNF121, TRDMT1, CD109-AS1, GTF3A, PYGL, C10orf71, C12orf57,
DGKK, LINC00867, ARHGAP8, TTLL2, ENSG00000223724, TOX3, KIFAP3, RAB38, POLR1C, SLC23A3, C4BPAP2, RNU6-664P, ENSG00000281010, ST6GALNAC2, SSMEM1, H2BC21, TNS3, LINC01646, AL627171.1, SNORD115-18, RBAK, CDHR4, CEP70, GTPBP4, NRAD1,
CASZ1, CGRRF1, H1-9P, RPL26P4, MRPS28, MRPL3, ENSG00000269139, ENSG00000227014, HDAC7, CCDC170, LOC105378464, TMEM108, RN7SL140P, LOC93429, SINHCAF, NECTIN4, LOC100131736, AC026320.1, ENSG00000280338, ENSG00000223791, MTMR9LP, LINC03199, PNMA8C, RN7SL130P, TUT1,
ASCL1, RNU7-70P, LOC124900187, MDN1, BOLA3-DT, ZDHHC9, LINC01397, AC005540.1, PDLIM7, AC012511.1, TPR, FXYD3, ENSG00000224291, ENSG00000273634, ENSG00000235813, TGM5, CFLAR-AS1, PELI2, AC010997.5, MIR429, JPH1, AC004147.5, RMDN3, COTL1, LOC646804,
ZNF561, FAM184A, RPL23AP75, LINC01787, C12orf76, ENSG00000249599, BRI3, PACRG-AS2, RNF43, ERI3, GRM7-AS3, FOXD4L4, AC036214.2, NAPEPLD, NKX2-4, INKA2-AS1, DRAM1, SLC26A5-AS1, ENSG00000225671, ENSG00000249362, EHD1, ATP2C1, ENSG00000233639, AL161757.3, AP002856.3,
SERPINB8, PRSS16, ENSG00000248546, AC023762.1, DAW1, TAX1BP3, COL17A1, ENSG00000225094, INO80C, USP39, CTTNBP2, AL390294.1, AL139286.2, ENSG00000251483, LIPA, RAD51, PINLYP, NAA80, AC027779.1, ENSG00000205971, KCNV1, IFT57, NAPRT, RNA5SP60, SNRPG,
ENSG00000256717, TEX35, ZNF385D-AS2, AL020996.1, PTPRH, RGS14, LYPD6, RN7SL208P, SIK2, KRTAP5-7, ENSG00000226188, AC004870.4, PBRM1, RNU6-439P, GRAP2, LINC01101, PRR29, NOTCH2, OBI1, AP003115.1, AC139491.3, ENSG00000224040, H2BC10, LIMA1, ITIH5,
LONRF2, SDAD1-AS1, ENSG00000234336, RUVBL1, PIN1P1, LPAR6, CELF6, CNGA1, CYP46A1, AL357936.1, SF3B1, TRNP1, RARRES2, OR2T7, LINC01587, MYF5, SETD6, NDUFAF1, AL357052.1, DRD5, DNAJB12, PNMT, C6orf15, CTSV, UCHL1,
PDGFA, ENSG00000273142, RN7SKP82, MIR4477B, PLEKHG4B, SCAMP3, LINC00302, HSD3B2, MRPL10, PLCE1-AS1, SYT9-AS1, TPTE2P7, SCRN1, SGCA, GSTA3, TCP11L2, RNU6-1275P, UPB1, TLR6, VPS37B, AC011595.2, GCC2, NDP, SLC25A51P4, AVPR1B,
PDZRN3, IGHV3-49, FOXP4-AS1, CLASP2, AC144521.1, AC008676.1, PGLS-DT, PCDHB1, IL6R-AS1, AL365361.1, ADAMTSL3, CDK5RAP1, FKBP1A, RNA5SP18, LOC124900339, PHYKPL, FOXO1, ORMDL1, ENSG00000225521, BEND3, CDH13, ENSG00000254489, ENSG00000239911, WDR83, SIGLEC6,
ENSG00000254767, BLACE, MSTO1, CHCHD3, ENSG00000274874, ENSG00000244346, LMO4, ENSG00000184523, LONP1, PCK1, ENSG00000234356, C1orf21, PDZD2, FHDC1, ENSG00000223803, HLMR1, CEBPB, CFL2, ATG4C, CEP170B, PTGER3, LCMT1, CHODL, AL022334.2, EFHB,
NOVA1-DT, CDIPT, AFF4-DT, AC097468.3, AC099541.1, ENSG00000226330, BRI3BP, MAPK9-DT, MUC3A, ST8SIA4, AL731555.1, ENSG00000262619, CASC8, RN7SL728P, ZDHHC1, AL121578.3, AP001453.2, ZSCAN5B, PNLIPRP1, TRPM4, INMT, RNU6-370P, ENSG00000243877, AC016556.1, BUB1,
ENSG00000261761, RHOH, LINC01640, POLR2F, C1orf162, ENSG00000227175, CANT1, ENSG00000255326, SV2B, MIDN, USP1, NLRC5, SPON1, XIRP2, SCN1B, RSPH6A, RNU6-1091P, ENSG00000248245, DTNB, AL450468.1, HES2, PRKCI, SNX22, MGAT4B, MVK,
LOC124908064, TTC22, AC074257.1, ENSG00000272662, FUBP3, RPL7P16, H6PD, SLC30A1, SPAG17, FLVCR2, IL17B, AL592464.2, TTC9C, SAMMSON, VAV3-AS1, RNU6ATAC11P, IFNL2, TRIM43B, CHST10, RBL1, ENSG00000200708, TBCB, ENSG00000215900, ENSG00000228327, AC025773.1,
VEZF1, LDB2, RNY4, PTPN7, ZFP3, ASCL4, GALNT15, ZFPM1, TUBBP1, AC114730.2, AC133552.5, MAP3K13, ENSG00000272081, ENSG00000267432, CPSF2, ENSG00000251322, TOR1AIP1, ENSG00000259424, SLC16A1, PVALB, MESTIT1, MT-ND4, SPTSSB, SLC22A16, AC104506.1,
AC011474.2, ENSG00000234207, ENSG00000230546, MTCL2, TADA3, ENSG00000270562, AC068987.1, TLE2, ENSG00000259275, SCARNA13, ENSG00000260101, RUBCN, GRIN2C, ENSG00000280196, C5orf22, VGLL2, LAPTM5, AC092598.1, ZNF540, FIP1L1, FILIP1, VWF, C2-AS1, PA2G4, AC092155.1,
CFAP206, RTF2, LINC01516, LINC00574, ZCCHC9, LINC00200, LINC02269, RNA5SP178, SLC22A31, TRPS1, VWA1, AC092687.2, MIR31HG, ENSG00000231120, CAMK2N2, KCTD11, CHRDL2, SHE, MIR2053, RFFL, ENSG00000234758, AC002401.4, NR2F2, AL109811.2, MIR34C,
FIBCD1, MYO15B, MEIOC, AL513320.1, CALCOCO1, DIDO1, AC027419.2, ENSG00000226396, UBXN7, PPM1K-DT, SNORD73A, AL109936.2, ZNF366, CCNA2, ENSG00000248162, SCUBE1-AS1, AC012309.2, CEP131, ENSG00000274520, ENSG00000279995, RAD23BP1, RPSAP39, MTCO2P20, ENSG00000278045, AC099329.1,
CSHL1, ENSG00000256356, SPRED2, ENSG00000228530, FPR1, DCN, SCFD2, EEF1A1P21, DDB1, SCMH1-DT, RNU6-836P, ENSG00000229013, AC027801.1, MTCO2P32, KRTAP4-2, ENSG00000256155, ZNF273, MIR3196, GAS2, TNFRSF11B, RN7SKP9, ENSG00000278982, PNPLA4, BRWD1P3, NKX2-2,
ENSG00000227487, ENSG00000253196, C2, SAXO5, COA6, ENSG00000260405, ADD2, RN7SKP172, MIR337, RBAK-RBAKDN, IRS4, FEZF1-AS1, PPP2CA, CLLU1, ULK4, SLC35F2, ETNK1, SNCAIP, ENSG00000258256, ISL1-DT, POSTN, CRISPLD1, ENSG00000225406, IGKJ3, SHROOM3,
BEND5, MAN2B2, SUCLG1, ENSG00000230212, RPSAP1, ATG9B, ENSG00000283657, GYG1, CLC, ENSG00000229161, ENSG00000228432, ENSG00000279877, GALNT10, FOXL2NB, FAM76A, RPL21P135, TAS1R1, GABRB2, NAV1, ENSG00000232431, RNU4-25P, RNA5SP160, RNU6-251P, AL391097.1, CD274,
ROGDI, ATG4B, ROCK1P1, SCG5, AF186192.3, DNAI7, IFNGR2, RAG1, PRPF38A, C1D, CEP135, ZEB2-AS1, SCYL3, ENSG00000266202, DCBLD2, MEF2A, TMEM132E, SF1, AC005392.3, NUP133, PGM1, ATF6-DT, SLC9C1, RNU4-72P, ARHGAP31,
FHIP1A-DT, AC116096.1, ENSG00000235559, RPL34P13, ENSG00000225918, ISL1, POU3F3, ANO10, CMBL, GSDME, HIGD2B, POLG-DT, KCTD15, EIF3KP2, DIS3L2, LOC124900442, ENSG00000268505, TST, ENSG00000279839, ENSG00000230821, ENTREP2, HADH, ODAM, AC010266.1, IGKV1-27,
PELI3, ENSG00000229692, IFFO2, ONECUT3, SLC6A12, AC003991.1, CD38, ENSG00000249189, ENSG00000188850, ENSG00000271484, C3orf22, KLHDC2, ENSG00000231909, ENSG00000267794, AF213884.3, VSTM2B, PHLDB1, RNA5SP200, GABPB2, ADGRA1, HTR6, MIR3923, C8orf34-AS1, GOLGA8B, ENSG00000228667,
AL117328.2, ACAT1, CTU1, RREB1, TBC1D16, AC020658.5, ENSG00000273047, ZNF232, MYH2, DYNC1I2, PUS3, ADCY5, SEL1L3, PPIAP56, AC026803.2, TMEM268, RCC1, FOXB2, SUGP2, CACNG7, BHLHE22, PREB, ENSG00000254917, EGR1, ENSG00000255073,
SH3BP1, MAP3K9-DT, PLPPR4, AC098614.1, ENSG00000234398, KCNAB1-AS1, MIR181C, SSR1P2, RASGEF1B, NPTXR, B4GALT4-AS1, RNU4ATAC8P, MIR124-3, AC112495.1, SSH1, NELL2, AC019118.1, ENSG00000240751, MTRF1L, GPR83, RPL19P15, WDR72, RPS29, AC066595.1, CHRM2,
AL035078.3, TRIM8, HIC1, LOC105374114, PRDM13, ENSG00000279140, ENSG00000232599, MTND5P22, MIR4789, ADA, NDUFS2, SMIM28, KBTBD12, ALLC, ENSG00000226632, SSTR3, ENSG00000270433, ENSG00000224566, KCNC3, SUGT1P1, PTS, ENSG00000280426, ENSG00000271214, LRRTM4-AS1, LINC01790,
CAVIN3, LIPI, ENSG00000227758, ENSG00000218868, GPR20, AL591719.2, ZFP41, RNU4-38P, ENSG00000269588, CAV2-DT, ZNF576, MMP9, PUDP, WDR64, TAPT1-AS1, ICE2, ALDH1L1, BCL11B, ENSG00000271970, SOX7, LOC105370109, ARRDC3-AS1, DDX50, TRIM51G, AC022007.1,
ENSG00000241622, ENSG00000279905, ZACN, ENSG00000280450, MIR670HG, LOC124900537, SGK3, LINC01849, MADD, HTR1A, ENSG00000242267, LOC105375070, MUC22, CAMKK2, RDH5, SLAIN1, GSTA4, ENSG00000230118, ENSG00000280131, ENSG00000235366, AC027279.1, NKX2-8, HOXD4, ENSG00000248807, OR8K3,
PALM2, RAC2, LOC124900312, AC077690.1, AC233701.1, PSMG3, HOXB13, RN7SKP99, IQGAP2, ENSG00000281676, ERCC3, ISLR2-AS1, CDH3-AS1, ENSG00000251584, SCG2, TAAR6, AL360219.1, TRIM14, ZNF662, RBM28, ENSG00000179342, FAM230J, MTREX, UQCRC1, ATL3,
WDR5, LCE1C, AGPS-DT, POMP, WRN, FRYL, ENSG00000213063, ENSG00000242242, VSIG10L, ENSG00000270705, MSI1, RPS27A, DLEC1, CFAP92, LINC03100, H2BC26, ENSG00000224001, FCER2, AL355497.2, REG1B, SPIDR, FGF10, ENSG00000238021, MEG3, H2AJ,
ENSG00000232238, LCE5A, PSMC1P12, IGHVII-30-1, ENSG00000221571, ENSG00000275361, CEP295NL, SFXN4, PAPPA, CSNK1E, ENSG00000270336, LRRIQ1, TPRN, SSR1, CLK4, ENSG00000235240, ADAMTS18, PRPSAP1, ENSG00000232594, KTN1, ENSG00000235610, CTSK, ENSG00000196656, ZNF19, AC068135.2,
IL33, MEF2C-AS2, SETBP1-DT, RPL8P4, CERS4, TASOR, C8orf58, ENSG00000280044, NRG1, EGOT, SLC46A3, ENSG00000272617, NDUFB9, LOC100419506, LINC00937, RPL18AP10, ENSG00000259441, AP1S3, IFT140, SNX33, ENSG00000277119, SVIL, RN7SL40P, SMG7-AS1, PTPRO,
OR13I1P, RSBN1, GACAT1, SNCB, NSD1, PDE6A, TPRG1LP1, ENSG00000279016, RNA5SP482, TXNRD1, DNAH14, NHSL2, ENSG00000180385, OR52U1P, MT-TC, PITHD1, IGHV4-55, ZNF365, ENSG00000271857, CAPN7, FOXO1B, LOC105370645, RNU6-1270P, ENSG00000248475, ENSG00000164616,
MIR563, ENSG00000205625, ORC2, LOC105374642, RNU6-437P, YTHDC1, CD7, RN7SKP67, PLEKHA6, MICU3, AC241644.1, EFCAB11, AL008723.1, AC020905.1, RN7SL326P, LINC02547, TRAJ11, GLIPR1, MIR5682, SDS, TMEM38B, MRPS18B, MIR6722, RNU6-1279P, ENSG00000236405,
TEAD3, SMPD4, ENSG00000181355, RNF39, ART1, SERF2, GCNT1, MIR4295, ENSG00000223478, ENSG00000217372, ZC3H6, UXS1, SOX21-AS1, ARHGAP19, RCVRN, ERICH3, HS3ST1, AC008592.2, RPL21P137, LOC101927093, CEP85, CELSR2, NOL4L-DT, ADRA1A, ENSG00000279692,
ENSG00000251587, STK40, LOC124904631, UTP25, ENSG00000259405, PPIAP63, ENSG00000275693, RN7SL254P, NOLC1, ATP8A1, GRIK3, KNDC1, ANK2, AC073869.3, CXCL3, PDE4DIPP6, SGO1P1, TADA1, LEFTY2, CYP4V2, B9D2, LOC105369558, TEDC2-AS1, RBM43, ENSG00000225105,
CAB39L, CUL4A, GOSR2, CRYGGP, ADAM29, LYSMD4, TP73-AS2, THAP2, ACSM4, YIPF7, SMARCE1, LOC101927798, GPA33, RAB13, LYN, MPV17, UBA7, ENSG00000280318, MIR4674, PAX5, MED13, AC073464.1, RN7SL555P, MTNAP1P1, TMEM213,
SAMD10, ENSG00000255198, TMEM129, FMO1, ENSG00000244239, ENSG00000237854, ZNF214, SEMG2, RNVU1-2, LYSET, DRC1, AC107373.2, STXBP6, ENSG00000224758, ENSG00000257341, MIR338, NDST1, FLOT1, LINC00570, AL451069.2, ENSG00000213117, LINC00911, CHRNB1, SALL3, TMEM250,
SAP30BP, MEIS3P2, NPNT, ENSG00000236292, AL022067.1, ENSG00000259720, POLA1, RNU6-121P, LINC03078, OBSCN-AS1, LOC124906135, GPR68, PPP1R16A, MRTFA, IGF2BP1, CENPBD1P, BAZ1A, NPAS3, SULT1C5P, TBC1D8-AS1, ZNF517, LOC124904522, SECTM1, CFAP210, IKZF3,
AL591721.1, FNDC1, ENSG00000264527, TMSB15B, ENSG00000230555, ENSG00000254799, EVPL, BAG6, KCND3-AS1, CXCL9, ENSG00000278708, GABPA, EIF2AP2, ADCY1, ENSG00000228350, PRDM9, SCNN1B, MIRLET7IHG, SORT1, TMEM151A, ENSG00000280571, AC108482.1, MIR1207, UBE2Q2P1, PPP1R7,
ZNF106, JUN, GPSM1, LOC100287290, ATP2B4, POLQ, HRC, TMEM154, ADORA1, MTG2, TGFB1, TMEM70, ENSG00000234388, ENSG00000230438, SLC26A10P, LRRC2, SOX18, TEFM, TC2N, ENSG00000267530, CCND2-AS1, PANDAR, MMP25, ME3, RBM8A,
RPS8P1, ANGPTL3, ENSG00000234922, ENSG00000279093, AC074135.2, IKBKB, LRRC34, ENSG00000234104, HECTD2, RNU4-74P, MIR4634, LRCH3, AC087627.1, RNU6-768P, SDAD1, SNRPF-DT, MBOAT1, AP005131.2, ENSG00000227110, CEP44, ANKRD39, PTPN21, BTF3L4, PTPRVP, TBX22,
AC108142.1, AC080188.1, TMEM59L, ZNF740, NDUFC2-KCTD14, ASB17, RUNX1T1, PLSCR3, LOC101927018, CHTF18, NEURL1-AS1, AL606519.1, ENSG00000258285, GPR85, SOX7-AS1, RGS1, RABGAP1L, LINC02501, DUSP14, RASL12, NANOS2, RNU6-925P, ADGRG7, ENSG00000279369, RNU6-416P,
TRBV12-3, VAMP5, MIR216B, ROPN1L, AC103796.1, LCE1B, RPL21P19, ANKRD11-DT, TTC14, FRG1, HNRNPUL2, AC006369.2, RN7SL193P, AMZ2P1, ENSG00000265008, EPC2, SEZ6L, ENSG00000244361, HIST2H2BB, RNU1-5P, FOXF2, PLA2G12A, SNORA6, RPSAP2, ALOX12,
ENSG00000231547, ZBP1, ENSG00000250862, TIRAP, LYST, ENSG00000180663, EPHB4, PHAX, TMEM244, ENSG00000248626, RNU4-85P, RNA5SP73, WWTR1, MAP4K1-AS1, BIN3, ENSG00000278965, SLC38A2, LOC100422106, SCAND3, BAG3, HBA2, IL17RE, CCDC8, RN7SKP233, AC090206.1,
LOC101928782, MESP2, OR7M1P, ENSG00000253049, PARP1, RNU6-869P, FOXL2, RNA5SP158, AC009154.2, GBP1P1, ENSG00000249216, SMCP, AL021391.1, FAM131C, ENSG00000228522, PLK4, CES1, PODXL, RNU6-668P, ERF, DCLRE1A, CFI, AL355306.2, NTAN1P3, FAM41C,
CDK5R1, CCDC85A, WSB2, NCOA2, ENSG00000255371, AC092941.1, ENSG00000177855, NLGN4Y, MIR548AH, CNN2, AC092484.1, CDC20B, RPL6P6, ENSG00000253884, LOC105371430, ALG1L2, SMIM29, AACSP1, RFX2, MIR6131, RASGEF1A, ENSG00000277406, RNU6-160P, FABP7, MED30,
SLC47A2, HOXA11, SLC26A4, CIBAR1, ENSG00000259923, EPIST, SSTR1, ANTXR1, ENSG00000243828, LAMP5, MTRES1, ABHD17C, MIR8082, RPLP1P10, AC141002.1, ENSG00000279619, RAB8A, TRAF7, CBLN4, SLC48A1, AC126768.2, ENSG00000279811, ENSG00000225850, CCDC102B, AGTPBP1,
ENO1P1, RAET1K, AC117522.2, ENSG00000261730, MT-ND6, LINC01411, SYDE1, ENSG00000279771, HSPA8P6, ENSG00000241102, ENSG00000231147, LOC124905068, AC012572.1, HOXA4, HAX1, MINAR1, C3orf80, RSRP1, LRRC3, JMJD6, TBC1D3JP, PPP1R14C, ADRA2A, ENSG00000232022, MIR4288,
THUMPD2, GRINA, MRPL51, THUMPD3-AS1, SEPTIN2, RNU6-674P, MLF1, HTRA1, ENSG00000213703, KRTAP5-6, TBC1D17, MEIS1-AS2, RAG2, AC121338.1, AC026336.3, ARL8A, RNA5SP258, ENSG00000275948, TMEM147-AS1, SESTD1, LOC105377366, ABAT, OPRK1, CPXM2, CDHR2,
LINC01755, ANKRD27, PPFIBP2, STIM2, IL27RA, OR52B3P, C1orf21-DT, TNNI3K, ENSG00000230122, LOC102724479, RNF169, AMPD1, CDKN2A, H2AC7, KLHL10, ATXN7, ENSG00000251623, F8, GFM2, ENSG00000236068, SPACA9, ENSG00000273084, SFT2D1, CDC25B, ENSG00000248459,
IGKV3D-20, ZNF521, NDRG2, TTC7B, SF3A1, SPAG1, MIPOL1, AL035696.1, WWOX, AC013762.1, SLC12A6, MON1A, QTGAL, ENSG00000260159, RNU7-156P, CEP15, EML2-AS1, WDTC1, LINC01011, ENSG00000257658, ENSG00000244265, TUBA3FP, AL022323.5, MSMB, COPS7B,
LINC02368, OSTN-AS1, MAP4K1, TENM4, KRT73, CACNA2D4, LOC100131080, ENSG00000231878, TUBD1, FGF23, ENSG00000230418, ENSG00000269711, WDR70, FHOD3, TBC1D22B, FHIP2B, DDX5, ENSG00000230500, ENSG00000227001, NEMP2, TPRG1, RNU4-56P, COX11, CHMP1A, LOC101927375,
AF129408.1, MECR, SLC39A6, ZCCHC12, ZNF33A, SACM1L, ENSG00000237361, C1QTNF9B, PRDM16, LINC01300, LOC124900334, ENSG00000254974, PPIA, ENSG00000267487, ENSG00000229715, DDX24, ENSG00000255136, ENSG00000219758, HOXC11, MARK1, COQ8A, UBN2, HECTD3, ENSG00000282728, AL450344.3,
ENSG00000261458, OLFML2B, ABCA15P, ENSG00000236073, MEF2D, CBX3, ENSG00000278050, DYNC2LI1, GIPC3, ENSG00000256925, METTL15, ENSG00000282912, MCRS1, KRTAP12-3, LOC124901619, RORA, ZNF574, UGT2B7, ENPP4, ENSG00000258636, KDM4B, MIA2, ENSG00000231907, RNU6-704P, ALAS2,
AC048383.1, ENSG00000280345, TRIM31-AS1, RPL26P8, CST13P, FMN2, LINC01228, WDR77, ENSG00000224344, EDARADD, ENSG00000253702, EMID1, BRF1, CLK3, GPALPP1, ENSG00000273472, GCNT3, LOC100421347, DUOXA2, AC096759.1, MCHR2-AS1, COL26A1, MRGPRX4, BTBD1, ENSG00000204670,
IGLV8-61, SULT1E1, MT-TQ, NAF1, SDSL, TMEM158, AL353593.1, RN7SL16P, FGFR3, B3GAT2, RNF187, SUSD6, REEP4, ENSG00000239944, B9D1, AP005131.1, AC010245.2, KCNQ2, BARX2, AL360181.1, AC008763.1, PEX5L-AS2, ENSG00000177822, LINC02011, ABI2,
SOCS4, ZFPL1, LINC01343, PLXNC1, TPRG1-AS2, LPP, LCE2C, C3orf85, ELAVL4, MSMO1, ESPNL, DCTD, VEGFB, ENSG00000256982, LINC00305, HS6ST1, PTGES3L, SCML4, PRKCSH, HHIP, RNU6-312P, ENSG00000248538, LOC100422671, LOC124900472, ADAT3,
HTR5BP, ENSG00000261614, ENSG00000283176, GAPDHS, SRRM2, MLST8, SLC39A3, SENP6, SCN4B, LGR4, AL359881.2, CRYAB, OSBPL9, AC022523.1, DLG2, KRTAP17-1, CCL3, DPP8, NTNG2, PROX1, HIGD2AP1, NDUFAB1, MIR34B, ENSG00000267383, EDDM3B,
KLHL29, UCHL1-DT, ERFE, ENSG00000236888, ENSG00000186184, AC084871.1, PRUNE2, PRPH, LTBP1, AL355990.2, ATP6V1C2, TOR1AIP2, PCNX2, AC243312.1, CACNG4, PPP1R13L, TTC39CP1, AC019186.1, NKILA, LIN7A, AF067845.5, LCMT1-AS1, ENSG00000215800, PRELID3B, LNCATV,
AQP4, DHPS, ANTKMT, PPP1R10, UST, ENSG00000279774, KCNA6-AS1, RNU5A-1, ENSG00000262001, COPS8, AC027688.2, CCN1, LINC00293, ENSG00000214904, PRCC, ENSG00000255174, AC091133.3, ANKRD26, LOC100507053, AC010451.3, CSRNP1, VN1R21P, SPIRE2, MYCNUT, AC090826.2,
SRRM5, ENSG00000257503, MYPOP, PLAA, NUP42, AC009271.1, ENSG00000236957, CIBAR1-DT, LINC01132, AC009542.1, RPL7AP27, ENSG00000267676, ITPKB-IT1, GLYAT, ENSG00000225398, AL592114.3, AC010280.3, CHORDC1, AC025766.1, FYTTD1, LOC101929494, PAQR5-DT, FBXL18, C11orf71, ENSG00000283023,
MAB21L1, C20orf204, ARPC1B, DENND2A, RPS15AP32, EPG5, NOM1, ENSG00000229221, ATP6V0E2, HDAC11, LINC01270, RPS23P10, ZCCHC4, GRIA2, OXR1, MACROD1, H2BC14, ENSG00000265015, RNU6-588P, ENSG00000218363, CDYL-AS1, ENSG00000253338, ENSG00000259838, ZNF25-DT, IL12B,
HOTAIR, CYP19A1, F5, GORAB-AS1, LINC01998, RN7SL465P, CBFB, CCT5, ZNF83, AL161421.1, ZDBF2, MIR6828, ANKRD31, HOXD12, TMT1B, SYN3, BTBD17, ZNF496, FUT7, TRAJ47, TUBA1C, HLA-B, ID2-AS1, SPMIP3, DUX4L17,
DUSP8, CRCT1, ZFP62, RHOT1P1, FOXP4, CCL19, LINC01104, BMPER, AL358115.1, KCNQ1-AS1, SLC22A4, UBXN11, QTMAN-AS1, CCDC92B, ENSG00000225142, TNFSF9, EN2-DT, SNORD114-16, EHBP1, LOC124906002, SNORA22B, RPL39, ATOX1, PIKFYVE, ENSG00000267047,
CA9, RNU6-169P, ENSG00000235051, LINC01990, BRDT, OTUD7A, TEX12, CILP2, H4C6, SLCO2B1, AC073508.3, TNFAIP8, PFN3, EFR3B, MRPS24, CIP2A, PIAS3, RNU6-243P, LMTK3, ENSG00000231079, PHF24, ENSG00000254045, KRIT1, EDIL3-DT, TNFAIP2,
ABCB5, TM4SF4, SLC12A1, C1orf220, MRTO4, ENSG00000229751, LINC00454, ENSG00000125385, AC108025.1, ENSG00000203321, KDM6B, JKAMP, DYRK1A, RASSF4, RN7SKP281, LINC00605, LINC02247, SHC4, AC006449.2, RNA5SP43, ENSG00000267827, AC079305.1, RPL34P9, ENSG00000279600, BHMT,
RPL17P3, ADGRF5P1, ENSG00000261514, AC100791.3, MYO3B-AS1, BOC, CDC20, CCK, ENSG00000227295, MYCBP2-AS1, MUC1, RAD50, LINC00517, MT-TP, ENSG00000279379, AC019257.2, AC144450.1, AC002428.2, ERMAP, AC100793.2, AC012358.3, AC025437.5, RNU6-391P, ABTB2, AC009093.2,
CFAP65, PPP1R9A, IMPA2, EPHA5, LOC124904806, CHROMR, SAA1, AC012485.1, RANBP3L, PPHLN1, SLC36A3, KRT18P15, IGLV10-54, AL161729.1, SFTPC, PRDM10, MIR7-3HG, AC017083.1, PTCD2, AL022323.3, PGM2, CAP1P1, LRMDA, AC007527.1, PGAM1P5,
RNU6-197P, ENSG00000118903, NAP1L4, MRPL37, LINC02243, MTCYBP11, REXO1, AL158211.3, ENSG00000251482, LOC102723834, LINC00244, LINC00974, RAI2, ENSG00000233576, CC2D2B, AC113194.1, ENSG00000237398, ENSG00000231980, ENSG00000255339, AL353615.1, SLC9A4, RIPK4, TMEM91, ENSG00000258017, ENSG00000280265,
CYP1A1, MAGI1, FKBPL, LINC02980, RNU4-59P, ENAH, SLC16A14, NELL1, ENSG00000250602, HHAT, VWA7, LRCH1, AC007349.3, CXCL1, C10orf53, LINC00543, EHBP1L1, AASS, ENSG00000242387, GHSR, ENSG00000251549, CLEC14A, AMDHD1, MIR548A2, FAM43A,
DPY19L2P2, BRIP1, ENSG00000227028, ENSG00000237027, ENSG00000277013, MUC13, PDLIM5, ENSG00000258417, TTC23, AGBL1, MIR3197, TPT1P5, ENSG00000260795, AC104123.1, AC027601.3, ENSG00000232917, CRNN, G2E3P1, ENSG00000279676, HIGD1AP13, KCNIP3, ENSG00000248925, TNFRSF11A, WDPCP, DNAJB9,
DNAJC2, ZFYVE28, PKNOX2-DT, SELENOS, AL591504.1, C1QL4, AC009487.3, ZHX2, LOC124904666, KDM5B, MKX, DERL2, CSRP1-AS1, SERPINE2, APLP2, GNPAT, AL121781.1, SETD2, EFHD1, RNU6-635P, PICK1, DEF6, L3MBTL3, CYP2C23P, DNM1,
ENSG00000256566, AL355482.1, ENSG00000234627, PSMD8, AKR1D1, SNORA10B, MAP2K7, PREPL, RDH10-AS1, ENSG00000250250, B4GALT3, SAP30L, HFM1, CCNG2, EFCAB8, AC016717.2, PLSCR4, AC025183.3, PCP4L1, ENSG00000236318, DLX3, HELB, AC021736.1, ENSG00000251535, ENSG00000237301,
AC100778.2, LRRC41, VPS29, RN7SKP68, AC016747.3, ENSG00000251131, SLCO4A1, UNC13B, AC108002.1, SDR16C5, PHTF1, ENSG00000145979, MATK, EEPD1, AC073316.1, UBE2F-SCLY, NQO2-AS1, ENSG00000163156, ENSG00000276685, MIR646, PCDH10, MID2, OR1N1, AC093512.1, ENSG00000272969,
H2AC12, SDAD1P1, AC008060.4, LGR5, NDUFA13, AL162595.2, ESR2, ENSG00000251529, AC073389.1, RNU6-153P, TRUB2, SPECC1L-ADORA2A, IL19, EBNA1BP2, VPS72, ENSG00000259418, ENSG00000248334, AF131215.5, AC062004.1, RNU6-899P, OR10J2P, CNNM2, FAM228A, ELOVL2-AS1, ADIPOR1,
METAP1D, ENSG00000258569, APRT, ENSG00000225808, DNAJB11, ENSG00000264834, PHC1, DANCR, ENSG00000241202, METTL2A, STXBP3, AL512506.1, KLHL3, ENSG00000248717, ZDHHC4, ATP1A2, STOML3, CPB2-AS1, ENSG00000249844, PHF21B, PDYN, ADAMTS16, EDRF1-AS1, THNSL1, ENSG00000213772,
TTC16, RPS29P6, DUS1L, ENSG00000220076, CENPN, ENSG00000183586, LINC02725, AC068759.1, RHPN1, EXO1, ENSG00000267359, ENSG00000232789, ENSG00000229316, ENSG00000259259, MTCO3P38, IGKV4-1, B3GAT1, ADGRF5, TMEM39A, OSER1, ENSG00000244171, HAPSTR1, PRR19, ENSG00000274028, GASK1A,
PRAMENP, CFAP263, RN7SL37P, LOC102724019, AL391645.1, RNU6-936P, NEK8, SMYD1, ZRANB3, ENSG00000240033, ENSG00000178882, ENSG00000236407, LRRK2, VPS25, LPXN, ENSG00000248668, AC061961.1, MIR205HG, OR1L6, EWSAT1, AC097375.1, TNK2, GTF3C6, PLA2G4D, ENSG00000267166,
RPL22, CELF2, ASB14, MIB2, COL15A1, PLXNA4, HIP1R, TPM1, ZNF800, ATF3, FCAR, SNHG32, MIR32, APOB, AK3, MAP3K9, ENSG00000280154, TOB1-AS1, ENSG00000275613, LINC03057, ENSG00000280186, MED23, MRPL40, ENSG00000283269, CHST13,
CYB5D1, MAHAC, AC063962.1, LCN6, COSMOC, ENSG00000279503, ENSG00000198106, CCDC66, RNU6-1117P, TNIP2, ENSG00000270604, AC005586.2, ELF3, ENSG00000279465, RNU5E-1, MIR3131, ZNF524, SAMD13, UNC5B-AS1, ENSG00000217416, AC092168.2, KRT20, AC021491.1, SNORD115-33, GOLGA4-AS1,
OR11L1, PHLDB2, BAZ2B-AS1, EFNA5, CEP126, ENSG00000283529, AL033528.2, ENPP1, ENSG00000226057, RIOK1, LOC124900637, SFN, MIR4290HG, CNFN, WIPF1, AL049874.3, ELAC2, BAIAP2L2, RANBP9, LOC101928596, AC079943.1, LINC02199, TRAV20, SCAF4, MIR1273C,
RPS12, GFI1B, RARG, MDM2, TMEM72, FSIP2, FAM151A, DBF4, LINC01410, TDRD5, IRAG2, RNU1-24P, LOC124903567, GTPBP8, BSND, HGS, OVOL1, PLPPR2, PIDD1, PBX3, LOC105376314, MTATP6P22, ENSG00000226425, BCL7A, PRMT7,
TMEM220, ENSG00000253813, KCNK5, KIF2A, STAR, PAH, ESYT1, SCARF2, ENSG00000279136, XIST, TRAJ38, OR2H1, AAMP, AC008655.1, CDH10, GPM6B, LOC105374524, SNHG20, NFAM1, AC012668.2, NUDT6, UGT3A2, LOC105369167, SACK1E, TRAF5,
PITX3, KEL, ENSG00000228305, ENSG00000269646, KIAA0586, LORICRIN, ZNF277, NCF2, ZMAT3, ENSG00000248926, ENSG00000281655, ADAM11, ABCA6, AL158211.2, FBXL13, PDE4A, ATRN, EMC9, MIR483, AADACP1, LOC100421094, ENSG00000256164, AATF, MTHFD1L, ZNF230,
SPATA46, RNU7-8P, TEF, RNF185, ENSG00000246203, MMP11, ENSG00000282996, RPL7AP8, ENSG00000142539, SPSB1, WFDC10B, DUXA, RRM2P2, COA7, ST3GAL3, MBD6, ENSG00000279011, MAP3K20-AS1, LOC105372143, DNM1P33, SNX13, WARS2, AC013509.1, SLC25A1, ABCA3,
PSMC2, HOXC10, ENSG00000253438, CCDC142, AC007495.1, AP001972.4, LINC00838, RNASE13, ENSG00000259475, EHF, MRAS, MANEAL, RIC8A, IMP3, GMDS-DT, SAAL1, NLRP4, DENND4B, AC020659.2, RFC5, LINGO1-AS3, LRP5, ENSG00000237555, AC104463.1, C1QTNF5,
ZNF354B, IL22RA1, MIR7-3, LOC124900316, ENSG00000204685, CNTNAP1, DRGX, GHRHR, PLD1, NKX2-5, TPM3, ENSG00000269800, TMEM121, MIR3140, ENSG00000232046, NAA15, ENSG00000278896, TSEN54, OPTN, LOC124900530, ZNF467, MIR2276, UBXN7-AS1, COL23A1, PLCD4,
SCARB1, CYTH3, SYNC, C1orf141, AC018450.2, AC015908.4, NIM1K, KCNJ11, ENSG00000277553, ZNF589, LINC02418, PCCA, SELENON, AP003396.3, AC025442.1, PAEP, ERAP1, MUC5AC, EVC2, PGGHG, FNDC1-IT1, WBP1LP1, IQCF2, GRID1, PUS7,
MIR3928, RABGAP1L-DT, ENSG00000227313, FBXO9, GLUL, AGK, GGH, AC009950.1, KIDINS220, COL9A2, CLDN4, IGHD4-17, GIGYF1, SNHG10, MT1JP, PKDCC, ENSG00000279609, KHK, ENSG00000278621, ENSG00000260455, ENSG00000257951, SNHG26, TRAJ31, ALKBH6, TLR5,
ANAPC1P5, PTPDC1, ENSG00000280159
